2-methoxy-6-polyprenolphenol 4-hydroxylase activity
Drosophila melanogaster, Gene Ontology annotations

Catalysis of the reaction: 2-methoxy-6-(all-trans-polyprenyl)phenol + 2 reduced [2Fe-2S]-[ferredoxin] + O2 + 2 H+ = 2-methoxy-6-(all-trans-polyprenyl)benzene-1,4-diol + 2 oxidized [2Fe-2S]-[ferredoxin] + H2O.

Identifier: GO:0120538
Parent terms: is a oxidoreductase activity, acting on paired donors, with incorporation or reduction of molecular oxygen, reduced iron-sulfur protein as one donor, and incorporation of one atom of oxygen
Aspect: molecular function
Evidence codes: IEA electronic annotation; ISS sequence or structural similarity

Genes annotated directly (1):
- Coq6 (Coenzyme Q6): enables, IEA; ISS
